Organism: Xenopus laevis
Source: Gene Ontology annotations
Aspect: molecular function
Evidence codes: IEA electronic annotation

Genes annotated directly: enables, IEA (5):
pygb.L, pygb.S, pygl.L, pygl.S, pygm.S

GO term: 1,4-alpha-oligoglucan phosphorylase activity
Catalysis of the reaction: 1,4-alpha-D-glucosyl(n) + phosphate = 1,4-alpha-D-glucosyl(n-1) + alpha-D-glucose 1-phosphate.
Identifier: GO:0004645
Parent terms: is a hexosyltransferase activity
Child terms with annotated genes: glycogen phosphorylase activity (5)
